Generalized non-convulsive status epilepticus without coma
Homo sapiens, Human Phenotype Ontology gene annotations

Generalized non-convulsive status epilepticus without coma is a type of status epilepticus without prominent motor signs, which is electrographically generalized. It is a prolonged absence seizure.

Identifier: HP:0032860
Synonyms: Absence status epilepticus; Generalised non-convulsive status epilepticus without coma; Petit mal status epilepticus
Parent terms: is a Non-convulsive status epilepticus without coma
Child terms with annotated genes: Atypical absence status epilepticus (17)

Genes with this phenotype in their diseases (1):
- POLG (DNA polymerase gamma, catalytic subunit): mitochondrial DNA depletion syndrome 4a (OMIM:203700, 1/3)

Further genes annotated to more specific terms (17):
SCN1A GABRG2 GABRD CDKN1B MEN1 STX1B FGF13 SLC32A1 DNM1 SCN2A CPA6 SCN1B HCN1 PRRT2 ADGRV1 CDKN2B SCN9A
